Organism: Homo sapiens
Source: ChEA3 tissue library, lung
Content: genes co-expressed with the factor in samples of this tissue

Co-expressed genes (300):
PAPOLB, ZNF605, ZNF536, C1orf94, AMMECR1L, AP000357.4, RPS4XP3, ATG4A, UBE2M, RP11-435I10.4, ADAM29, TMEM233, ALG3, RP11-133K1.1, GLIS1, GOLGA8G, RP11-112J1.1, TTC8, RP11-34P1.1, MPPE1, FUT2BP, ZNF701, CALCB, PLD4, CFAP74,
CTD-2521M24.4, HMGB1P8, USP3, PAQR7, PLA2G5, KCTD19, TAF1, RP11-286N22.8, RIMKLA, PPHLN1, BORCS7, RP11-74C1.2, TARM1, C1orf159, HAP1, COX15, RPL15P2, RPS3AP44, CABLES2, CYP3A43, RP11-819M15.2, PDE4C, POLD4, RP11-15G8.1, ANKFN1,
DND1, C22orf39, ATG10, GPAT3, GPR82, YY2, CNOT6, VTI1A, PRKAG2, LYRM4, RP11-111H13.1, SMARCD3, SLC13A5, RP11-889L3.1, GOSR2, WBP4, SKA1, EIF1AXP1, CLGN, CCNB3P1, ACOT7, COX6A1P2, SMUG1, RUNDC1, RP11-153I24.5,
NTPCR, INO80B, WFDC8, SPOP, CFAP97D1, SPRTN, ZNF674, SLC35E4, FBXL8, FBXO24, AC012454.4, RP11-864N7.2, ZNF26, BNIP3P37, LUC7L, MBD3, CATSPERG, SCAND2P, PALB2, RRP15, LINC03042, USP6, CTD-2528L19.3, RPL32P3, RP11-111M22.2,
TSEN15, CABP4, MYCBPAP, SESN2, DNASE1, CEP41, RPL23AP87, MRTO4, FAH, PLA2G10, MND1, NMT2, ISG20L2, GDPGP1, TERB1, EOLA2, POLR3E, SFPQ, MIXL1, GOT1, HNRNPA1P54, KCNJ12, A1CF, RP13-130D24.1, CSRP3,
GREB1, ACSL6, TYW5, RPL10AP6, SGO2, AGMO, BCAS4, SLITRK5, ZNF397, SLC26A8, GTF2IP11, USP8, CA5A, RPUSD3, LIPT1, AURKA, CEBPZOS, XKR4, TCEAL4, NIBAN3, PFAS, SIM1, PLA2G2C, AC090498.1, ME2,
ZNF383, KRT42P, MARVELD3, LRRC69, PLCE1, LPP, C2orf92, ZNF121, ZNF716, FSAF1, ASB18, THAP5, ZNF557, KCNJ10, RP11-38O23.4, CACNA1D, SSBP2, INTS3, ARMC10, BTBD7P1, TPTE2P2, LCMT2, UQCRHL, TMEM145, RASD2,
SEPTIN14, STOML1, SPG7, PRRG3, MRPS25, SRR, TRMT10B, SLC35E3, SMG1P7, PLEKHA3, ZNF785, NOS1, CSPG4P12, ATAD3C, SAP130, RNF115, RPS6P20, ZNF766, ZNF620, RP11-252A24.2, ZNF200, OPA3, FRMPD1, ZNF503, RAB21,
HRK, NIP7, DENND2C, DNMT3A, RPL12P38, RNF181, ZNF445, TPH1, ZNG1C, NOL9, FZD3, DNAH17, TAF8, BTBD9, SHOX, FBXL18, RYR3, RP11-44M6.3, PHLDB3, PIGB, RPS27A, GPALPP1, C3orf70, ZNF619, PFN1P2,
ZNF470, SLC35E2A, LLNLF-191E4.2, RAB22A, CSAD, SOX11, ZNF273, WTIP, DDTL, ZNF7, STXBP4, DBT, SLC48A1, MCF2L2, MRPL47, CNPY2, AMN1, YIPF4, CCDC9B, ZNF527, PSG2, ZNF675, CNNM2, RPS6KA5, CREG2,
ZNF20, SCRG1, XPNPEP3, DNAAF4, ZNF283, KCNJ3, LRRC28, FAM227A, FEM1A, ZNF891, DNAH10OS, TRDMT1, PCDH9, PKD1L2, STRIP2, PDE11A, CCDC162P, CEP43, XXYAC-YR12DB5.1, RP11-331G2.6, RHOXF2B, PARD6B, NEUROD2, TFDP2, LMOD3,
NDUFV3, TTPAL, INTS6, RP11-12A20.7, COA1, AC091493.1, LLNLF-187D8.1, GS1-466O4.5, CERS5, KIN, SFR1, ZFYVE19, NTNG1, RP11-736K12.1, RASGRP3, CCDC171, C2orf69P4, LIN52, KBTBD12, TSLIG3C, RP1-202I21.3, C10orf67, RP11-325K19.6, ASB3, FASTKD5

Transcription factor: ZC3H8 (zinc finger CCCH-type containing 8)
